Set: TG(20:2n6/18:1(9Z)/18:4(6Z,9Z,12Z,15Z))
Species: Homo sapiens
Database: Harmonizome dataset HMDB Metabolites of Enzymes
Link: http://www.hmdb.ca/metabolites/HMDB53401
Set type: metabolite
Association: protein-metabolite associations by manual literature curation
Measurement: association by literature curation

Genes (34):
CPT1A, MOGAT2, LIPC, CEL, SLC27A1, APOA4, CD36, PLB1, LIPF, LIPA, MOGAT3, PNLIP, LPL, MOGAT1, MGLL, LIPG, DGAT1, CES1, PNLIPRP2, APOC3, APOA5, APOB, CPT2, APOA1, DGAT2,
MTTP, CPT1B, PNPLA3, P4HB, PNPLA4, CETP, LIPE, PNLIPRP1, APOE
